Organism: Mus musculus
Source: Mouse Genome Informatics, Mammalian Phenotype annotations of single-gene genotypes

Genes whose perturbation gives this phenotype (2):
- Thra (thyroid hormone receptor alpha): Thra<tm2Ven>/Thra<tm2Ven> PMID:11731613; Thra<tm2Ven>/Thra<+> PMID:11731613
- Dio2 (deiodinase, iodothyronine, type II): Dio2<tm1Vag>/Dio2<tm1Vag> PMID:11731615

Further genes annotated to more specific terms (31):
Sox2, Igsf1, Slc16a2, Foxe1, Slc30a10, Duox2, Vgf, Slc26a7, Tg, Gabrb1, Lhx3, Prop1, Ncoa1, Dio3, Pax8, Thrb, Trh, Sox3, Zfhx3, Runx2, Lhx4, Slc5a5, Ccdc6, Nkx2-1, Cga,
4931414P19Rik, Hoxa5, Med1, Tpo, Insm1, Tshr

Phenotype: abnormal thyroid-stimulating hormone level
anomalous concentration of the hormone that stimulates the growth and function of the thyroid gland
Identifier: MP:0003971
Synonyms: abnormal thyropic hormone level; abnormal thyrotrophin level; abnormal thyrotropin level; abnormal TSH level
Parent terms: is a abnormal pituitary hormone level
Child terms with annotated genes: decreased thyroid-stimulating hormone level (15); increased thyroid-stimulating hormone level (20)
